Relations of Homo sapiens ZCCHC24 in MSigDB transcription factor motif sets, through Pathway Commons

ZCCHC24 has its expression controlled by E4F1; ETV4; GABPA; GABPB2; IRF1; LEF1; MAZ; MYOG; REPIN1; SP1; STAT1; UBP1.